Organism: Homo sapiens
Source: DIANA-TarBase v9

Targets supported by CLASH (1):
POLD3

Targets supported by CLASH, HITS-CLIP, PAR-CLIP (1):
- RPL36AL (ribosomal protein L36a like)

Targets supported by CLASH, PAR-CLIP (1):
HSPA8

Targets supported by ELISA, Immunohistochemistry, Luciferase Reporter Assay, qPCR (1):
CSF1

Targets supported by HITS-CLIP (346):
ABCC3, ABCE1, ABRAXAS2, ACTL6A, ADAM9, ADGRG2, ADNP2, AGO2, AGTPBP1, ALAS1, ALDH4A1, ALG2, ALG8, ALMS1, ANKHD1, ANKRD12, ANKRD13C, ANXA5, ARHGAP21, ARHGEF12, ARID2, ARL5B, ARPC4, ARRDC3, ATG4D,
ATP2A2, ATP2B4, ATP5F1A, ATP6V1A, ATP8A2, BICD2, BICRAL, BTBD10, BZW1, C1GALT1C1L, C3orf52, CADM2, CALU, CAMTA1, CBLN4, CBX2, CBX3, CCDC18, CCDC88A, CCNC, CDC20, CDC42BPB, CDH11, CDK8, CDKL2,
CEACAM6, CELSR2, CEP170, CHL1, CLASP2, CLGN, CMPK1, CNTROB, COPB1, COPB2, CPEB4, CSRNP3, CSRP2, CTNND2, CTTNBP2, CUL4B, DAGLB, DAPK3, DDX1, DDX3X, DDX3Y, DDX42, DENND5B, DENND6A, DHX57,
DLGAP4, DNAJB9, DOCK7, DSC2, ECT2, EDC4, EHBP1, EHF, EIF3CL, ELP2, EMP3, ENSG00000198211, ENSG00000258653, ENSG00000264058, ENSG00000286001, ENSG00000286192, ERC2, ERO1A, ETNK1, ETV6, EXOC3, FAM135A, FAM47E, FAM47E-STBD1, FAT3,
FBXO11, FBXO21, FBXO25, FBXW11, FGD4, FHL2, FHOD3, FKBP15, FN1, FOXK2, FOXN3, FRRS1L, FRS2, GARS1, GATA3, GCFC2, GCH1, GGA2, GHITM, GJA1, GMPR2, GNAQ, GNAZ, GOLGA4, GTF2I,
H4C4, HCFC1, HEG1, HERC1, HERC4, HIPK1, HLTF, HMBOX1, HMCN1, HMGB3, HNRNPAB, HNRNPR, HP1BP3, IARS1, IKBIP, INPP5B, IPO11, ISOC1, JOSD1, KCTD10, KLHL27, KPNA5, KRT10, KRT17, KXD1,
LARP4B, LDHA, LENG8, LIG4, LRRC58, LUZP1, LYST, MADD, MAGED1, MAGI1, MAP3K15, MAP4K3, MBD5, MBNL2, MCTP2, MDM2, MDM4, MDN1, MEF2C, MEST, MFF, MOGS, MON2, MRM2, MRM3,
MRPL51, MSL2, MYCBP2, MYH10, MYO9A, MYOM2, NAA15, NARF, NASP, NCOA7, NDN, NEUROD6, NIBAN1, NLK, NOTCH2, NPC1, NPEPPS, NPLOC4, NRCAM, NUDT5, NUP133, NUP155, NUP160, NUP93, OBSCN,
OLFM1, ONECUT2, ORC3, OXSR1, P4HA2, PABPC1L2A, PANX1, PC, PDE8B, PELO, PGRMC1, PHKB, PIBF1, PLEKHA5, PLEKHH1, PLS3, PNMA2, POSTN, PPP1R3B, PPP2R2B, PPP2R5D, PPP4R3B, PPRC1, PRDX2, PRKAA1,
PRUNE2, PSMA3, PTPRG, PTPRK, PUM2, PXDN, PYGO1, RAB3C, RAB9A, RAD23B, RANBP6, RASA1, RASAL2, RBM12, RBM5, RBM8A, RCOR3, RECQL, REV3L, RGL1, RGS17, RHOQ, RIMS1, ROCK1, RPAP3,
RPS6KA5, RRAGA, RRM2B, RSRC1, SAAL1, SACM1L, SAMD4A, SAMHD1, SCD5, SDHA, SEL1L, SELENOH, SHROOM2, SLA, SLC35B2, SLC38A2, SLC7A1, SLC9A6, SMARCE1, SMC2, SMC4, SMURF2, SPAG7, SPPL2A, SRP68,
ST8SIA4, STAT1, STBD1, STK38L, STOML2, SUPT3H, TADA2B, TBL1XR1, TC2N, TCEA1, TEAD1, TEF, TENM1, TET2, TGFB2, THNSL1, TIAM1, TLK1, TLNRD1, TMCC1, TMED8, TMED9, TMEM131, TMEM167A, TOP2A,
TRA2B, TRPM7, TSPAN3, TTC7B, TTN, TULP4, UBA6, UBE4B, UBXN1, UPF3A, UQCC2, USP24, USP38, USP47, UTRN, VAMP3, VAPA, VPS13D, VPS35, WAC, WARS1, WDR26, WDR43, WDR73, WLS,
WNK1, XPOT, XRN1, XRN2, YTHDF1, ZBTB49, ZCCHC14, ZDHHC17, ZDHHC9, ZFHX4, ZMYM4, ZNF121, ZNF202, ZNF236, ZNF383, ZNF449, ZNF492, ZNF512B, ZNF609, ZNF654, ZNF821

Targets supported by HITS-CLIP, PAR-CLIP (119):
- GALNT1 (polypeptide N-acetylgalactosaminyltransferase 1)
- GLS (glutaminase)
- COIL (coilin)
- CCT4 (chaperonin containing TCP1 subunit 4)
- BRCA1 (BRCA1 DNA repair associated)
- OSBP (oxysterol binding protein)
- MTHFD1 (methylenetetrahydrofolate dehydrogenase, cyclohydrolase and formyltetrahydrofolate synthetase 1)
- PPP2R1A (protein phosphatase 2 scaffold subunit Aalpha)
- YWHAQ (tyrosine 3-monooxygenase/tryptophan 5-monooxygenase activation protein theta)
- NARS1 (asparaginyl-tRNA synthetase 1)
- MAP4K4 (mitogen-activated protein kinase kinase kinase kinase 4)
- TARDBP (TAR DNA binding protein)
- HECTD1 (HECT domain E3 ubiquitin protein ligase 1)
- CREBBP (CREB binding lysine acetyltransferase)
- RPL13 (ribosomal protein L13)
- WEE1 (WEE1 G2 checkpoint kinase)
- PNN (pinin, desmosome associated protein)
- KIAA1217 (KIAA1217)
- GNAI1 (G protein subunit alpha i1)
- PABPC1 (poly(A) binding protein cytoplasmic 1)
- TPR (translocated promoter region, nuclear basket protein)
- NBR1 (NBR1 autophagy cargo receptor)
- SGTA (small glutamine rich tetratricopeptide repeat co-chaperone alpha)
- THBS1 (thrombospondin 1)
- IPO5 (importin 5)
- HNRNPC (heterogeneous nuclear ribonucleoprotein C)
- PDZD8 (PDZ domain containing 8)
- BRD2 (bromodomain containing 2)
- IRS1 (insulin receptor substrate 1)
- RFX5 (regulatory factor X5)
- SHOC2 (SHOC2 leucine rich repeat scaffold protein)
- ZBTB37 (zinc finger and BTB domain containing 37)
- DHX9 (DExH-box helicase 9)
- AKAP9 (A-kinase anchoring protein 9)
- ERC1 (ELKS/RAB6-interacting/CAST family member 1)
- CNOT1 (CCR4-NOT transcription complex subunit 1)
- EP300 (EP300 lysine acetyltransferase)
- PRRC2A (proline rich coiled-coil 2A)
- ATXN2L (ataxin 2 like)
- THRAP3 (thyroid hormone receptor associated protein 3)
- HUWE1 (HECT, UBA and WWE domain containing E3 ubiquitin protein ligase 1)
- SETD5 (SET domain containing 5)
- HNRNPUL1 (heterogeneous nuclear ribonucleoprotein U like 1)
- ZZZ3 (zinc finger ZZ-type containing 3)
- CCND1 (cyclin D1)
- UBTF (upstream binding transcription factor)
- BPTF (bromodomain PHD finger transcription factor)
- SAT1 (spermidine/spermine N1-acetyltransferase 1)
- DYNC1H1 (dynein cytoplasmic 1 heavy chain 1)
- EVI5 (ecotropic viral integration site 5)
- SEC23A (SEC23 homolog A, COPII component)
- MGA (MAX dimerization protein MGA)
- ODC1 (ornithine decarboxylase 1)
- SLK (STE20 like kinase)
- GNAS (GNAS complex locus)
- NDUFS5 (NADH:ubiquinone oxidoreductase subunit S5)
- ZHX1 (zinc fingers and homeoboxes 1)
- CHD6 (chromodomain helicase DNA binding protein 6)
- CDC37L1 (cell division cycle 37 like 1, HSP90 cochaperone)
- SNRPD2 (small nuclear ribonucleoprotein D2 polypeptide)
- GFPT1 (glutamine--fructose-6-phosphate transaminase 1)
- ZBTB18 (zinc finger and BTB domain containing 18)
- PURB (purine rich element binding protein B)
- PPP1R12A (protein phosphatase 1 regulatory subunit 12A)
- ITPRID2 (ITPR interacting domain containing 2)
- GGNBP2 (gametogenetin binding protein 2)
- IQGAP1 (IQ motif containing GTPase activating protein 1)
- CAPN2 (calpain 2)
- SEC24C (SEC24 homolog C, COPII component)
- SREK1 (splicing regulatory glutamic acid and lysine rich protein 1)
- SON (SON DNA and RNA binding protein)
- CLTC (clathrin heavy chain)
- RORA (RAR related orphan receptor A)
- EZH2 (enhancer of zeste 2 polycomb repressive complex 2 subunit)
- ANLN (anillin, actin binding protein)
- SMNDC1 (survival motor neuron domain containing 1)
- AAK1 (AP2 associated kinase 1)
- SBNO1 (strawberry notch homolog 1)
- DNAJA4 (DnaJ heat shock protein family (Hsp40) member A4)
- ANKRD10 (ankyrin repeat domain 10)
- DBN1 (drebrin 1)
- CDC34 (cell division cycle 34, ubiquitin conjugating enzyme)
- PCNX1 (pecanex 1)
- ANKHD1-EIF4EBP3 (ANKHD1-EIF4EBP3 readthrough)
- PDCD11 (programmed cell death 11)
- YPEL5 (yippee like 5)
- PRPF38A (pre-mRNA processing factor 38A)
- BLTP2 (bridge-like lipid transfer protein family member 2)
- NUP88 (nucleoporin 88)
- ATP1B1 (ATPase Na+/K+ transporting subunit beta 1)
- YWHAB (tyrosine 3-monooxygenase/tryptophan 5-monooxygenase activation protein beta)
- SF3A1 (splicing factor 3a subunit 1)
- BAZ1A (bromodomain adjacent to zinc finger domain 1A)
- CAMSAP2 (calmodulin regulated spectrin associated protein family member 2)
- SOS1 (SOS Ras/Rac guanine nucleotide exchange factor 1)
- MT2A (metallothionein 2A)
- U2SURP (U2 snRNP associated SURP domain containing)
- CENPF (centromere protein F)
- SPTAN1 (spectrin alpha, non-erythrocytic 1)
- XPO1 (exportin 1)
- YWHAE (tyrosine 3-monooxygenase/tryptophan 5-monooxygenase activation protein epsilon)
- DNAJC21 (DnaJ heat shock protein family (Hsp40) member C21)
- CNBP (CCHC-type zinc finger nucleic acid binding protein)
- TNPO1 (transportin 1)
- IGF1 (insulin like growth factor 1)
- CAND1 (cullin associated and neddylation dissociated 1)
- WASHC5 (WASH complex subunit 5)
- CTTN (cortactin)
- POMK (protein O-mannose kinase)
- ANKLE2 (ankyrin repeat and LEM domain containing 2)
- CPEB3 (cytoplasmic polyadenylation element binding protein 3)
- KIF20B (kinesin family member 20B)
- ACIN1 (apoptotic chromatin condensation inducer 1)
- NFIB (nuclear factor I B)
- NET1 (neuroepithelial cell transforming 1)
- IPO7 (importin 7)
- MED10 (mediator complex subunit 10)
- EIF3C (eukaryotic translation initiation factor 3 subunit C)
- PRRC2C (proline rich coiled-coil 2C)

Targets supported by HITS-CLIP, PAR-CLIP, qCLASH (1):
KMT2D

Targets supported by PAR-CLIP (1201):
HSP90AB1, KAT14, SRSF10, PRDM11, PTPRS, RNF43, CDK5RAP2, ZC3H13, CWC22, CDC123, URI1, AGGF1, RAD51AP1, POP1, MARCHF9, TMED10, SMTN, HOXB6, H3-5, RPL22, SNAP23, TNRC6B, ZNF24, CPAP, SMG5,
GAPDH, KRAS, TBCC, CWC15, NSA2, TOP1, ZBTB44, BRD8, ADAMTS5, SIRT1, MYBL2, MEGF8, HSPA5, BICDL1, BCLAF1, GSK3A, RMI1, PCM1, UNC13B, KDM3B, CCDC124, DHX8, EIF3B, TMEM63B, NSD1,
SRSF1, CMIP, CD44, USP11, SEC62, ANP32B, FAF1, ARPP19, ATXN1L, LRPPRC, SLC41A1, ARHGAP17, IP6K2, UBIAD1, SH2D4A, SHCBP1, CDKN1A, TPX2, NCOR2, CHD5, COL4A6, SMAD3, RNF114, CPSF6, MED12L,
CHD1, C19orf67, RDX, CWC27, CDK12, EGLN2, CCM2, ABCF2, METAP2, PMAIP1, RCC1, MAPK8IP3, SLTM, AKAP8L, TPI1, LUC7L2, API5, TAF1, RRAGD, ADNP, TRIM8, CCNT1, GUSB, ATF4, RARG,
NSMF, AKAP17A, MVP, CREB1, NEDD9, PI4K2A, AP2A1, PLK2, RPL22L1, RSBN1, POLD2, PIEZO1, TGIF1, ZNF207, CAVIN1, USP34, LYAR, HM13, COX16, DICER1, GNB1, NEURL4, NELFCD, TXNL1, RFK,
RBM39, TMEM62, ARCN1, SART1, C5orf24, PRC1, HCCS, MEPCE, ARID1A, ABHD5, MEF2D, WWP2, WWC2, ZNF622, VEGFA, MLLT6, EIF1B, ABCA12, TCF3, CTNNA1, MTMR4, PFDN2, PHF3, WDR46, TTLL12,
KRT7, MSN, YAP1, MBTPS1, RPL26, EIF4ENIF1, GTPBP2, S100A11, EMD, AKAP12, ASB9, ZFP64, TACC3, TAOK3, SF3A3, SACK1H, DNAJC11, LGI2, REEP4, UBXN6, LUC7L, MAP2K7, ATM, USP39, LDB1,
ZNF217, INTS1, ENO1, TMCO1, DNAJA2, E2F5, AVL9, RBM25, PSMG4, PIM2, POGK, PAWR, MTCL2, IMMT, NAA10, GRWD1, RC3H1, DDX19A, ACTB, PSMD4, VEZT, PCBP1, EI24, LARS2, DDX49,
STARD4, CDC5L, RIPK4, ARF6, CSDE1, RPL37A, PSME3IP1, GALNT5, VIM, PAICS, NME1, RBM10, NRBP1, TSPYL2, TNNT1, UBE2K, MSL3, ATF3, RAB10, DNTTIP2, KMT2B, PSMB1, EFNA3, EIF3M, AHNAK,
DBNDD2, SELENON, MAP7D3, ATP1A1, SUB1, PSEN1, SEMA7A, VPS72, SRSF5, HDAC7, ANXA3, KDM2A, DOCK1, MAP1B, NKD1, ARHGAP39, EIF4A1, ZNF646, TAF3, ATXN7-1, EXOC7, TRRAP, STIP1, AP1G1, NFE2L1,
PUS3, RAVER1, UBC, HNRNPA2B1, HDLBP, SLC71A2, PRTFDC1, ZFR, MYO5C, DOT1L, PARP1, LCOR, SLU7, PDIA4, SEPTIN11, PSMD2, CTSD, OXCT1, MRPL2, MFAP1, RNF6, ZNF462, EXOSC7, RNF103, TRIOBP,
XRCC6, LATS1, DCUN1D1, SAFB, ITPK1, NES, LPGAT1, YEATS2, NQO1, SOCS5, NUFIP2, GRIN2B, PHLDB1, LMNB1, SYNCRIP, GBA1, INPP4A, CREBRF, PSMD13, PDLIM5, FCHSD2, RPL11, EBNA1BP2, STAU2, DPH1,
IRF2BPL, ABHD2, LEMD3, UBB, EIF3I, PPP2R5E, ENOPH1, DR1, SSX2IP, SF3B6, POLG, RBBP8, PRPF8, PCDH1, ARID1B, SF3B2, ASPH, CFAP97, RBSN, LSM14A, VDAC3, CCDC47, SMG7, OGA, CXCL5,
ZBTB46, PITPNM1, SHMT1, ARID4B, EIF5, ZNF827, PRRC2B, CEBPZ, PMS1, PEA15, FBRS, RPL36, TBC1D8, CCDC9, SRRT, EIF3A, RBBP6, UTP6, TBC1D9B, ZC3H15, H2AC11, ZCRB1, AHCY, PRELID3B, SETD2,
CCDC93, OSBPL8, PPIE, NMT1, UBR4, ADH5, CCDC51, PDCD7, ZC3H12C, SALL3, MTHFD2, ASCC3, RPS6, CARS1, MORF4L2, CEBPG, ZNF830, NDST1, NACC2, DRAP1, DDX47, LEO1, TNPO2, GDI2, SIAH2,
SACS, LIMA1, SBF1, STK35, RALGPS2, PPP1CB, SMARCA5, TMEFF1, DCUN1D5, ZNF680, RAB5B, CEP85L, ODF2, SENP1, LSG1, CLSPN, RNF40, RCN2, KPNA6, MKI67, SLC35E4, ACTMAP, ACAP2, ILF3, CHD4,
KHDRBS1, PALS2, GRN, DIAPH1, ATP5MF, EPS8, NDUFS1, RNF216, ISY1-RAB43, BRIX1, SNRPD1, SMARCC2, H3-3B, UBAP1, DMTF1, LTN1, YARS1, NUP98, SMG1, CNOT8, RHOU, MT-ND1, UBA52, UBE2R2, NCOA6,
EIF4G1, SKI, NAP1L4, ADAR, HNRNPH3, ATP5F1C, JADE2, ZFX, USP22, CALD1, HMGA1, CCDC43, DDX46, MLPH, UTP23, EPRS1, NR1D2, RIMOC1, EIF4B, SLC60A2, TUBB, TRPC3, PFN2, ATN1, FNBP4,
CERS6, ZMAT2, ENSG00000258674, DNAJB1, DNAJC1, RPS19, HIPK2, ERBIN, RBM17, TOPORS, HNRNPA3, NRXN1, FKBP4, NIP7, NELFE, PIP5K1A, PLEKHA1, ARFIP2, SP100, RUVBL2, ATRX, ANXA7, CLPX, FNBP1, IER3IP1,
YBX3, SF3B1, HDAC2, BLTP3A, FNDC3B, EIF4G2, HASPIN, METTL16, H1-4, CDV3, CCDC150, CCNJL, FBXO3, SYMPK, ITGA6, TUBGCP2, CIZ1, DNAJC2, TPM2, TADA3, NAA50, XPC, CLTA, ACTN1, EIF3H,
N4BP1, NECTIN2, SPEN, UTP3, FXR1, EIF3D, ZFAND5, KMT2A, CACUL1, ARHGAP5, RAD54L2, PFKP, PPIL3, ZMAT3, SLC44A2, GBF1, SIPA1L2, SLC9D1, AHSA1, EZR, RPLP0, TRPC1, WDR81, APLP2, TCEAL9,
MAP3K4, PPP1R15A, DCAF1, SWAP70, STMN1, COL12A1, POLR3F, LHFPL2, DYNC1LI1, TCERG1, CHD3, RAB3GAP1, YLPM1, HES1, PPIB, HADHB, CDYL, SFPQ, NEK9, GNL2, ZNF326, DUSP16, OAZ1, CREBZF, M6PR,
PNPLA6, DIDO1, LTBP4, DDX20, SMC1A, NOL10, FAM204A, INO80E, GPATCH8, RPL6, HMCES, ALKBH8, PSMG3, UQCRHL, GSE1, BRD3, CHCHD1, RPL19, PWWP2A, MND1, MRPL44, RPN1, DHX15, THOC1, CCNB2,
SPRED1, DGKA, EFHD2, DNAJC14, ARGLU1, SLBP, CCAR1, HDGFL2, CDR2L, UBE3A, PHLDA1, WAPL, ZNF516, GNL3, NOAZFP, PPFIBP1, FASTKD4, PHRF1, MACF1, TARS1, GPBP1, FAM177A1, ARMC1, NLGN2, WASL,
PRDM1, TAOK1, MIMS1, NCAPD2, NUCKS1, TRAP1, ZBTB34, ANXA1, LMNA, RNF217, SCRIB, BMS1, SRCAP, SRP19, ARFGAP2, ZNF704, CLASP1, GRK6, SSH2, CSNK1G2, ANKRD50, EXOSC8, COPS3, DENND4B, ZNF616,
MRGBP, HSPH1, EEF1G, CDC73, MELTF, DST, GRB2, WBP11, DNM1L, NOP2, NPM1, ALDH1A3, MCC, DNPH1, DUS1L, SPTY2D1, MARCHF7, DCAF11, KMT5A, PPP1R7, PRKCD, BAZ1B, NFYA, SIRT5, CUL4A,
TANC2, MYH15, DSP, SH3KBP1, ITPR3, COL18A1, CCDC82, AREG, YWHAG, ICA1, KHNYN, RPL8, AIMP1, ACBD3, BMPR2, VIRMA, YJU2, KRT19, MICAL3, PIK3R1, CHD9, ITGB1, TIMP2, TUBA1C, INCENP,
POLB, KLF6, EIF2B5, DGCR8, EEF1A2, NUCB1, HNRNPM, PROSER1, COL4A1, GPATCH11, EIF4A3, CYFIP1, SDAD1, PAXBP1, RAB5C, SRSF4, NEDD8, FERRY3, SERTAD2, AP2A2, SIPA1L1, CIT, SENP5, USP46, CEP55,
GNAI3, DMD, PPP6R3, ICE1, EEF2, SHC1, SPTBN1, SPATA2, NOP14, HNRNPK, SRSF11, ZMYND11, PCNT, PA2G4, DDX39B, RFFL, ABCF1, CCNI, CLK4, RAB7A, PYGL, QSER1, AKAP11, MTSS2, CNNM2,
DAZAP1, CKAP2, LNPEP, NRAS, FUBP3, GPI, DDX18, RLIM, FOXC1, GPAT4, RNF11, POLR2B, RPL32, TFIP11, ZBTB11, RALY, TNRC6A, ENSG00000260836, ZNF407, FAM171A1, CRKL, MYT1, ASH1L, BZW2, SNRNP200,
UVSSA, NDUFAF2, E2F4, ARHGDIA, AURKA, RANBP1, MAP7, MYH1, SMARCA4, CCDC180, PSME1, ASXL2, CWC25, ATP2B1, SNRNP35, PLXNB2, PHF6, TEX2, STK10, RRS1, ARPC2, SLC3A1, RPLP1, MTUS1, IGF2BP2,
STT3A, JAG1, RPL23, ZNF148, CDK5RAP1, DAP3, NPTN, YEATS4, KIF1C, NUBP1, KDM5A, SNRK, ACVR1B, PTMS, NEMF, GALE, RPS11, ZDHHC2, GTF2F1, NDUFB10, TCF20, ZNF669, AMOTL2, MRPS7, SRRM1,
PALM2AKAP2, PSMC3, TXLNG, OCLN, SPRTN, MED13L, UTP11, SRGAP2, GLG1, KDM6B, USP7, NDUFA11, SETD1A, LONP1, USP54, POM121, TAF7, ATP5PB, SND1, SUPT5H, AZIN1, NUCLEOLIN, SH3PXD2A, NEBL, SUPT6H,
UNC5B, GOLGB1, H1-10, NOP56, NOL9, MRPS23, CTCF, SF1, DDX54, MAP4K5, CTR9, ZC3H10, SCARB1, HSP90AA1, LRWD1, CHD2, LZTS2, SCFD1, TJP1, BCLAF3, RPL38, SCAF4, ZMYM5, HYPK, RHEB,
PLCG2, POLR2A, NECTIN3, NUAK1, LSM5, PALS1, MTX3, RPA1, REEP3, PPP4R2, NRP1, RABGAP1, SELENOS, CTNND1, BRPF1, ZMYM6, SNX27, PRPF40A, OGT, PIP5K1B, CHMP4B, ANKRD11, TMEM127, BCORL1, TTPAL,
TALDO1, FOXJ2, DDHD1, NSRP1, MDH1, HSP90B1, ALYREF, STARD7, PCBD2, ZNF346, RAB6A, IK, CELF1, DHX16, PTMA, ZNF26, FUBP1, RIMKLB, COPA, MAZ, TRIM44, BCL2L11, DNMT1, KLC1, MDC1,
PPP5C, RRBP1, JMJD4, MEA1, VASP, PTPRF, UBE2I, AKT1S1, SDF4, TMEM123, AFDN, CHCHD3, CTTNBP2NL, PEDS1-UBE2V1, HMGB2, TNKS, REST, VKORC1L1, KLHL29, RERE, TRIP12, SPMIP1, FOSL1, NUMB, WDR1,
DSCAM, RBM27, PAFAH1B2, UBE2E1, RBFOX2, HSPA9, GOPC, CFAP53, DDIT3, KRI1, DNM2, ARL6IP1, GIGYF2, TRIM23, RBM4B, RPL28, C9orf78, ARHGAP29, SRSF2, PNISR, TRMT10C, LRRC59, BTC, G2E3, TIGD7,
RPS4X, PPP6R1, HDAC1, EP400, ADGRL1, MBNL1, ILF2, SPECC1L, UNC13A, SPIN3, SNRNP27, GABARAPL1, PPM1G, SRRM2, CHORDC1, UQCRB, DDX10, KLHL11, H4C8, ADISSP, YOD1, NKAP, ECPAS, BMI1, PPP1CC,
TNKS2, KPNB1, CBFB, MAP7D1, SSB, U2AF2, CHD8, APP, IFI44L, PDCL, AKAP8, RPF2, RAB31, CCNE2, DDB1, PCSK6, RSRC2, MRTFB, TASOR2, SESN1, HIC2, STAG2, LOC112694756, GOLGA3, ENSG00000254692,
ATP13A3, MYH9, NF2, CALCOCO2, CCT3, KHSRP, ARHGAP10, NDE1, SSU72, HSPA4, RPS25, CALR, PACSIN2, SLC49A4, RABEP1, EIF4G3, EGR1, PPP2CA, F2RL1, PSAP, RAD50, CTNNB1, INPPL1, FBL, FOSL2,
ZNF451, SP1, ADAMTS10, USP5, HYOU1, GADD45A, CBX1, GATAD2A, CRNKL1, MCM3, SLAIN2, RAD21, FAM120A, DIS3L2, LUC7L3, NDUFS4, HEPHL1, ZBTB1, KIF3B, CENPB, LCORL, POLR1A, KIF22, CYTH1, DCAF13,
GOLGA2, CLUH, FARSA, CCDC110, SAP18, RGS10, HSPA1B, PJA2, KDM5C, PPM1A, DDX24, TLE5, RNF10, CAPZA1, H1-2, RTCB, MAPK6, UBA1, ZYG11B, GTPBP4, FBXO9, DDX52, EXOSC10, ZFP36, MARCKS,
SEC61B, MT-CO2, UBE2V2, KDM4A, PLCB3, TAX1BP1, ENC1, MED19, UBN1, PRKAR1A, AP4E1, ATF7IP, MBD1, ITGA5, KNSTRN, HK1, DSG2, FLNA, EPB41, HSPD1, L3MBTL3, THOC2, CSRNP1, PLEC, PRKCSH,
P4HB, LTBR, SPATS2, YTHDC1, TRIM4, DDX21, TET3, IGBP1, SOX4, DDX5, ARK2N, GTF2E2, PPHLN1, ZNF367, CDC6, SPDYE21, MAPRE1, MARF1, AGFG1, NUP153, COTL1, TERF2IP, CANX, ECE1, MRPS33,
RBBP5, RNF34, JMJD1C, RPS12, SAE1, PRNP, VCP, CSPP1, UNK, CERS2, FAT1, MPRIP, CHAF1A, RRP12, SCAF1, FOXR2, RPTOR, EHMT2, WWP1, TGFBR1, MPZL1, CENPE, BCR, KIRREL1, PRKDC,
HNRNPU, KCNS3, CSTF3, HNRNPH2, SMC3, CDCA2, ARHGEF25, RAPGEF1, RAC1, RPRD1B, CDAN1, WASF2, SMOX, SIN3A, IQSEC1, SART3, PKN2, UBE2O, CMSS1, ACTR2, ARIH1, CIP2A, ELOA, PPIG, SSRP1,
EMG1, GTF3C4, SUPT16H, LDLR, ARHGAP35, NAT10, PSMC4, SUCLA2, CMAS, CBX6, TKT, CDC37, SUGT1, KITLG, RNF185, CASK, ZFP91, ITGA3, GPX8, ATMIN, MCM4, PHF12, TNRC18, ACTG1, RC3H2,
MT-ND6

Targets supported by PAR-CLIP, qCLASH (1):
- SSH1 (slingshot protein phosphatase 1)

Targets supported by qCLASH (3):
- SNX2 (sorting nexin 2)
- STXBP3 (syntaxin binding protein 3)
- FOS (Fos proto-oncogene, AP-1 transcription factor subunit)

microRNA: hsa-miR-130b-5p
